Organism: Saccharomyces cerevisiae S288C
Source: Saccharomyces Genome Database phenotype annotations

Genes whose perturbation gives this phenotype (2):
- BTN2 (Btn2p): null, classical genetics, prion loss decreased after destabilizing treatments (DMSO, acid shock or latrunculin A) PMID:18833194
- CUR1 (Cur1p): null, classical genetics, prion loss decreased after destabilizing treatments (DMSO, acid shock or latrunculin A) PMID:18833194

Phenotype: prion loss: decreased (dimethyl sulfoxide)
Parent terms: is a prion loss: decreased
